int4V
Caenorhabditis elegans, WormBase anatomy annotations

Intestinal cell

Identifier: WBbt:0004351
Parent terms: is a intestinal cell

Genes expressed here (12):
- R144.3 (C2H2-type domain-containing protein): WBPaper00040986
- odd-1 (Protein odd-skipped-related 1)
- cpr-1 (Gut-specific cysteine proteinase): WBPaper00003232
- elt-2 (Transcription factor elt-2): WBPaper00003129
- srh-2 (G protein-coupled receptor;Serpentine Receptor, class H): WBPaper00002197
- hcp-3 (Histone H3-like centromeric protein hcp-3): uncertain, WBPaper00005281
- cln-3.1 (Battenin): WBPaper00027030
- ges-1 (Gut esterase 1): WBPaper00040986
- rpl-5 (Large ribosomal subunit protein uL18): WBPaper00005281
- pal-1 (Homeobox protein pal-1): WBPaper00040986
- F53H8.3 (Major facilitator superfamily (MFS) profile domain-containing protein): WBPaper00005281
- nhr-79 (Nuclear hormone receptor family member nhr-79;Nuclear receptor domain-containing protein): WBPaper00005281
